# negative regulation of SCF-dependent proteasomal ubiquitin-dependent catabolic process

Organism: Drosophila melanogaster
Source: Gene Ontology annotations
Aspect: biological process
Evidence codes: ISS sequence or structural similarity

Any process that stops or decreases the rate, frequency or extent of SCF-dependent proteasomal ubiquitin-dependent protein catabolic process, the chemical reactions and pathways resulting in the breakdown of a protein or peptide by hydrolysis of its peptide bonds, initiated by the covalent attachment of ubiquitin, with ubiquitin-protein ligation catalyzed by an SCF (Skp1/Cul1/F-box protein) complex, and mediated by the proteasome.

Genes annotated directly (1):
- CG14105 (uncharacterized protein): involved in, ISS

Identifier: GO:0062026
Parent terms: is a negative regulation of proteasomal ubiquitin-dependent protein catabolic process; is a regulation of SCF-dependent proteasomal ubiquitin-dependent protein catabolic process
Regulates: negatively regulates SCF-dependent proteasomal ubiquitin-dependent protein catabolic process
